Glutamate and glutamine metabolism
Rattus norvegicus, Reactome, Enrichment Map gene sets

Identifier: R-RNO-8964539.1
Note: members projected from human orthologs

Genes (13):
Glul Pycr3 Oat Pycr2 Aldh18a1 Kyat1 Rimkla Rimklb Got2 Pycr1 Gls2 Gls Glud1
